short-chain fatty acyl-CoA hydrolase activity
Escherichia coli K-12, Gene Ontology annotations

Catalysis of the reaction: a short-chain fatty acyl-CoA + H2O = a short fatty acid + CoA + H+. A short-chain fatty acid has an aliphatic tail of less than 6 carbons.

Identifier: GO:0141126
Parent terms: is a fatty acyl-CoA hydrolase activity
Aspect: molecular function
Evidence codes: IEA electronic annotation

Genes annotated directly (1):
- tesB (acyl-CoA thioesterase II): enables, IEA
